# respiratory failure

Organism: Homo sapiens
Source: Alliance of Genome Resources disease annotations
Evidence codes: IAGP association of genotype and phenotype; IDA direct assay; IEA electronic annotation; IEP expression pattern

A lung disease characterized by inadequate gas exchange by the respiratory system.

Associated genes (18):
- ABCA3 (ATP binding cassette subfamily A member 3): implicated, IAGP PMID:22068586
- CCL5 (C-C motif chemokine ligand 5): marker, IEP PMID:19701463
- GC (GC vitamin D binding protein): marker, IEP PMID:12545009
- GHRH (growth hormone releasing hormone): marker via orthology, IEA based on Ghrh (Rno)
- GHRHR (growth hormone releasing hormone receptor): marker via orthology, IEA based on Ghrhr (Rno)
- GSTP1 (glutathione S-transferase pi 1): implicated, IAGP PMID:10919500
- IL10 (interleukin 10): implicated, IAGP PMID:17690329
- IL15 (interleukin 15): marker, IEP PMID:20003352
- IL18 (interleukin 18): marker, IEP PMID:19357034
- IL9 (interleukin 9): marker, IEP PMID:14605067
- KCNJ16 (potassium inwardly rectifying channel subfamily J member 16): implicated via orthology, IEA based on Kcnj16 (Rno)
- LEP (leptin): marker, IEP PMID:16179823
- MBL2 (mannose binding lectin 2): implicated, IAGP PMID:18582923
- MMP1 (matrix metallopeptidase 1): implicated, IAGP PMID:19191136
- NUP188 (nucleoporin 188): implicated, IAGP PMID:32275884
- PHOX2B (paired like homeobox 2B): implicated, IAGP PMID:12640453; IAGP PMID:14566559
- SFTPB (surfactant protein B): implicated, IAGP PMID:8163685; IAGP PMID:12515908
- TFPI (tissue factor pathway inhibitor): implicated, IDA PMID:23727623

Further genes annotated to more specific terms (93):
ADA, ADCY9, ADRB2, AGER, AGT, ALOX5, AMBP, ATAD3A, BDNF, C3, C3AR1, C5, C5AR1, CAT, CCL2, CLCN6, COL2A1, CX3CL1, CXCL10, CXCL5, CXCL8, DCTN1, DNAJB1, DNAJB13, DNAJB4,
DNAJB5, EDN1, EPAS1, ERF, F3, FXR1, GLS, GLS2, HBB, HMOX1, HSPA4, ICAM1, IGHMBP2, IL13, IL1B, IL1RN, IL33, LBP, LBX1, LPCAT1, LTA, MFN1, MIR155, MIR223, MMP9,
MUC1, MYLK, MYO1H, MYOD1, NDST1, NKX2-1, NOS2, NOS3, NPPB, NPSR1, OAS1, PDPN, PLA2G2A, PLAU, PPBP, PSMB9, RALGAPA1, RAMP2, RIPK3, SCNN1A, SCNN1B, SERPINA3, SERPINE1, SFTPA1, SFTPA2,
SFTPC, SFTPD, SGMS1, SOD1, SOD2, TARDBP, TBXA2R, TGFB1, THBD, TLX3, TNF, TNFRSF1A, TNFRSF1B, TNNC2, TTC21B, TTN, VEGFA, WDR19

Identifier: DOID:11162
Synonyms: acute and chronic respiratory failure; acute-on-chronic respiratory failure; Respiratory Depression; Respiratory Insufficiency; respiratory insufficiency/failure; ventilatory depression
Parent terms: is a lung disease; is a Respiration Disorders
Child terms with annotated genes: immunodeficiency 100 (1); neuronal ceroid lipofuscinosis 15 (1); congenital myopathy 9A (1); congenital myopathy 17 (1); congenital myopathy 21 (4); neonatal lethal pontocerebellar hypoplasia, hypotonia, and respiratory insufficiency syndrome (1); asphyxiating thoracic dystrophy 4 (1); asphyxiating thoracic dystrophy 5 (1); myofibrillar myopathy 9 (1); neonatal respiratory failure (5); adult respiratory distress syndrome (52); pulmonary edema (14); newborn respiratory distress syndrome (23); Hypoventilation (7)
